Organism: Rattus norvegicus
Source: Alliance of Genome Resources disease annotations
Evidence codes: IEA electronic annotation

Associated genes (1):
- Irf9 (interferon regulatory factor 9): implicated via orthology, IEA based on IRF9 (Hsa)

Disease: immunodeficiency 65
A primary immunodeficiency disease characterized by onset in early infancy of recurrent and severe viral infections, impaired cellular type I interferon response, and poor outcomes after vaccination with live attenuated vaccines that has material basis in homozygous or compound heterozygous mutation in the IRF9 gene on chromosome 14q12.
Identifier: DOID:0111978
Synonyms: IMD65; immunodeficiency 65, susceptibility to viral infections
Parent terms: is a autosomal recessive disease; is a primary immunodeficiency disease
